Horsepox virus HSPV043 (Kelch-like protein; Provisional)
Homo sapiens, Enrichr library Virus-Host PPI P-HIPSTer 2020

Set type: human proteins that interact, or are predicted to interact, with a virus or viral protein
Resource: http://phipster.org/

Genes (258):
PRKAA1, PFAS, SANBR, KLHL41, TNFAIP1, SRC, ZBTB22, PCNA, ZBTB5, KLHL24, KLHL14, KLHL1, ZBTB16, ZBTB46, KCTD14, ESPN, KLHL42, ASB9, SPOP, CALR, RHOBTB3, FBXO6, KLHL31, ZBTB8B, ABTB3,
KLHL28, ZBTB47, VHL, YWHAG, HSP90AB1, KCTD7, KBTBD6, LGALS3BP, KBTBD12, CTNNB1, GMCL1, ZBTB43, LILRB2, UBC, KBTBD4, KLHL9, ZBTB44, KLHL10, BTBD2, KCTD16, CD8A, NACC1, KLHL23, YWHAB, BRCA1,
SQSTM1, KLHL29, ESR1, ZBTB20, KLHL34, KCTD3, KCTD17, KLHL15, LILRB1, KCTD4, HSPA5, BAG6, ARL1, CCIN, KLHL33, TARS1, FN1, ISG15, BTBD9, SKP2, SFN, ZBTB3, ZBTB17, KLHL26, STAT3,
TRAF5, YWHAQ, EZR, BACH2, ENC1, GAN, KLHL32, ABTB2, ZBTB4, BTBD19, KLHDC10, BTBD16, KCTD21, PIK3R1, BTBD7, ZBTB18, KCNV2, KLHL35, BTBD3, ZBTB7B, EGFR, HIC1, ARPC1B, RCBTB2, CDK2,
ZBTB34, VHLL, KLHDC8B, KLHL8, MEGF8, FBXO36, RAD23A, KCTD1, KLHL2, ZBTB11, MYNN, TP53, SOCS2, BTBD1, ZBTB37, ELAVL1, KCNC1, HIC2, ZBTB26, ZBTB25, KCTD5, KLHL12, KLHL36, SPOPL, BTBD18,
VASP, ZBTB6, KEAP1, KBTBD7, KCTD2, KCNG2, KLHL3, SHKBP1, KBTBD13, KCTD13, FMNL1, FASLG, KCTD12, ZBTB1, ZNF341, SUMO2, EP300, GZF1, ZBTB39, KCTD8, ABTB1, ZBTB2, BCL6B, KBTBD8, ZBTB32,
UBB, ZBTB45, STAT1, ZBTB33, ARRB2, TRIB3, B2M, ZBTB21, RCBTB1, IRS4, VCAM1, KBTBD11, BCL6, ZBTB14, PATZ1, YWHAH, VARS1, KLHL40, ARF6, KLHL18, KBTBD2, YWHAZ, RHOBTB1, BTBD17, GMCL2,
ZBTB49, STK25, ZBTB9, YWHAE, MEX3C, HTT, ARHGEF4, RABEPK, IVNS1ABP, H3-3A, BTBD8, HSPA4, ZBTB8A, KLHL4, ZBTB42, HCFC2, TRIM28, ABL1, BACH1, ZBTB10, SLX4, ZBTB41, KLHL11, ZBTB48, GRB2,
BTBD6, PSMD1, ZBTB35, ASB18, SRPK2, KLHDC3, RPS27A, KLHL17, LZTR1, WNK2, CUL1, KLHDC1, FBXO42, ZBTB40, KLHL25, SUMO1, FBXO21, KLHL27, NEDD8, KCTD9, ZBTB7C, KLHL13, IBTK, KCNS2, UBD,
KLHL7, KLHL20, ATRNL1, KLHL38, KLHDC2, KCTD10, APP, KBTBD3, CSNK2A1, MSN, BAG3, ZBTB24, RHOBTB2, HSPA8, AHCY, HCFC1, ITGA4, NACC2, ZBTB12, KLHL6, KLHL22, KLHL5, KLHDC8A, TRAF2, KCTD6,
RAD23B, MKLN1, KLHL21, KCNRG, ZBTB7A, KLHL30, HSP90AA1, ZBTB38
